Organism: Mus musculus
Source: Rat Genome Database disease ontology annotations
Evidence codes: IAGP association of genotype and phenotype; ISO sequence orthology

Genes annotated directly (1):
- Crppa (CDP-L-ribitol pyrophosphorylase A): IAGP from MouseDO; ISO from OMIM; ISO from ClinVar PMID:16199547

Disease: autosomal recessive limb-girdle muscular dystrophy type 2U
An autosomal recessive limb-girdle muscular dystrophy that has material basis in homozygous mutation in the ISPD gene on chromosome 7p21.
Identifier: DOID:0110295
Synonyms: autosomal recessive limb-girdle muscular dystrophy due to ISPD deficiency; LGMD2U; MDDGC7; muscular dystrophy-dystroglycanopathy (limb-girdle) type C7; muscular dystrophy-dystroglycanopathy (limb-girdle), type C, 7; muscular dystrophy limb-girdle type 2U
Parent terms: is a autosomal recessive limb-girdle muscular dystrophy
